Enthesopathy
Homo sapiens, Harmonizome dataset DisGeNET Gene-Disease Associations

Link: https://www.disgenet.org/browser/0/1/0/C0242490
Set type: disease
Association: gene-disease associations curated from genetic association studies
Measurement: genetic association by data aggregation from genome-wide association and other genetic association studies

Genes (11):
- ACAD8 (acyl-CoA dehydrogenase family member 8)
- CD5L (CD5 molecule like)
- CD69 (CD69 molecule)
- DMP1 (dentin matrix acidic phosphoprotein 1)
- DNMT1 (DNA methyltransferase 1)
- ENPP1 (ectonucleotide pyrophosphatase/phosphodiesterase 1)
- HLA-B (major histocompatibility complex, class I, B)
- IL23A (interleukin 23 subunit alpha)
- RPS19 (ribosomal protein S19)
- SPP1 (secreted phosphoprotein 1)
- TGFB1 (transforming growth factor beta 1)
